Organism: Caenorhabditis elegans
Source: Gene Ontology annotations
Aspect: molecular function
Evidence codes: IBA biological aspect of ancestor; IEA electronic annotation; ISS sequence or structural similarity

Genes annotated directly (4):
- inpp-1 (Inositol polyphosphate-related phosphatase domain-containing protein): enables, IBA
- inpp-5K (Inositol polyphosphate 5-phosphatase): enables, IBA
- ocrl-1 (Rho-GAP domain-containing protein): enables, IBA
- unc-26 (Synaptojanin): enables, IEA; ISS; IBA

GO term: phosphatidylinositol-4,5-bisphosphate 5-phosphatase activity
Catalysis of the reaction: 1-phosphatidyl-1D-myo-inositol 4,5-bisphosphate + H2O = 1-phosphatidyl-1D-myo-inositol 4-phosphate + phosphate.
Identifier: GO:0004439
Synonyms: PI(4,5)P2 5-phosphatase activity
Parent terms: is a phosphatidylinositol phosphate 5-phosphatase activity; is a phosphatidylinositol-4,5-bisphosphate phosphatase activity
